Organism: Mus musculus
Source: Mouse Genome Informatics, Mammalian Phenotype annotations of single-gene genotypes

Genes whose perturbation gives this phenotype (14):
- Cyp19a1 (cytochrome P450, family 19, subfamily a, polypeptide 1): Cyp19a1<tm1Toda>/Cyp19a1<tm1Toda> PMID:11431142
- Esr1 (estrogen receptor 1 (alpha)): Esr1<tm1Ksk>/Esr1<tm1Ksk> PMID:10342864
- Ggt1 (gamma-glutamyltransferase 1): Ggt1<tm1Zuk>/Ggt1<tm1Zuk> PMID:11089562
- Ddr2 (discoidin domain receptor family, member 2): Ddr2<slie>/Ddr2<slie> PMID:18483174
- Irs2 (insulin receptor substrate 2): Irs2<tm1Mfw>/Irs2<tm1Mfw> PMID:11014193
- Nrip1 (nuclear receptor interacting protein 1): Nrip1<tm1Mpk>/Nrip1<+> PMID:11100122
- Ptgs2 (prostaglandin-endoperoxide synthase 2): Ptgs2<tm1Unc>/Ptgs2<tm1Unc> PMID:10342859
- Trp73 (transformation related protein 73): Trp73<tm1Mak>/Trp73<tm1Mak> PMID:18805989
- Esr2 (estrogen receptor 2 (beta)): Esr2<tm1Unc>/Esr2<tm1Unc> PMID:9861029; Esr2<tm1.2Pcn>/Esr2<tm1.2Pcn> PMID:18268329; Esr2<tm1.1Ksk>/Esr2<tm1.1Ksk> PMID:23580569
- Pgr (progesterone receptor): Pgr<tm1Bwo>/Pgr<tm1Bwo> PMID:7557380; Pgr<tm1.2Mlia>/Pgr<tm1.2Mlia> PMID:16868919; Pgr<tm1Bwo>/Pgr<tm1Bwo> PMID:20029965; 1 more
- Ubb (ubiquitin B): Ubb<tm1Rrk>/Ubb<tm1Rrk> PMID:18070917
- Ybx2 (Y box protein 2): Ybx2<tm1Nbh>/Ybx2<tm1Nbh> PMID:15824319
- Fancl (Fanconi anemia, complementation group L): Fancl<gcd>/Fancl<gcd> PMID:8373945
- Tbpl2 (TATA box binding protein like 2): Tbpl2<tm1.1Lzt>/Tbpl2<tm1.1Lzt> PMID:19759265

Phenotype: failure of superovulation
inability of a female to be induced to ovulate after treatment with specific gonadotrophic hormones
Identifier: MP:0031422
Parent terms: is a anovulation; is a abnormal superovulation
